# response to salicylic acid

Organism: Homo sapiens
Source: Gene Ontology annotations
Aspect: biological process
Evidence codes: IEA electronic annotation

Any process that results in a change in state or activity of a cell or an organism (in terms of movement, secretion, enzyme production, gene expression, etc.) as a result of a salicylic acid stimulus.

Genes annotated directly (1):
- SLC26A5 (solute carrier family 26 member 5): involved in, IEA

Identifier: GO:0009751
Synonyms: response to salicylate; response to salicylic acid stimulus
Parent terms: is a response to oxygen-containing compound
